Organism: Homo sapiens
Source: Harmonizome dataset GO Biological Process Annotations 2025
Set type: biological process
Association: gene-biological process associations from curated gene annotations
Measurement: association by literature curation

Genes (73):
ADCYAP1, ADRB2, ADRB3, APP, C3, CAMK2A, CAMKMT, CCL5, CRY1, CXCL8, DGKQ, DTNBP1, DYNLT1, FRMPD1, GIT1, GIT2, GNAT1, GNG4, GNG7, GPER1, GPR158, GRK1, GRK4, GRK5, GRK6,
GRK7, GUCY2D, GUCY2F, KCTD12, KCTD16, KCTD8, KLK14, KLK5, KLK6, LRRK2, MGLL, MGRN1, MRAP, MRAP2, NMT1, NMT2, PDE6G, PDE6H, PHB1, PLCB1, PLEK, PPP1R9B, RACK1, RAMP3, RGS12,
RGS14, RGS16, RGS2, RGS20, RGS3, RGS4, RGS5, RGS7, RGS8, RIC8B, ROCK1, ROCK2, RPGRIP1L, SLC24A4, SLC39A14, SYP, TULP3, ULK4, USP20, USP33, YWHAB, ZDHHC3, ZDHHC7

Gene set: regulation of G protein-coupled receptor signaling pathway
Link: http://amigo.geneontology.org/amigo/term/GO:0008277
